# smooth muscle cancer

Organism: Homo sapiens
Source: Harmonizome dataset DISEASES Text-mining Gene-Disease Association Evidence Scores
Set type: disease
Association: gene-disease associations from automated text-mining of biomedical literature
Measurement: association by text-mining

Genes (265):
CALD1 KIT CD34 TP63 TP53 MED12 FH MYOG MDM2 PRUNE2 MB FOXO4 MLANA PDGFRA PGR HHAT KCNIP4 ANO1 ESR1 ZNF250 ENO2 CAPN6 CD68 CDKN2A F8
PRSS38 MYOD1 CLEC2A SMTN MTOR SLC27A3 SLMAP PTEN DES CDK4 KPNA6 EWSR1 PDGFRB JAZF1 SS18 WT1 RPRD1B MYOCD RB1 ALK CD163 PCNA SUZ12 MIB1 GFAP
PBXIP1 B3GAT1 SMUG1 IL17B FGF11 ACTG2 CFL2 SLITRK4 OSTN HBA2 FOXN4 FLI1 HBA1 INSRR FOXN2 HMGA2 CSF1 HRAS HMOX2 NF1 ITGA7 XRN2 SLC7A10 NUTM2B CAPN15
FOLR3 DOK5 SMARCAD1 PIDD1 ITM2A PCP4 LACTB PLAAT1 PTER SCYL1 AKT1 APPL1 IGF2 SNAI3 NUTM2A SSX3 TAGLN TPD52 FOXR1 BNIPL KIF5C RORB CALB2 CTAG1A SOX18
CTAG1B KCTD12 ABCB1 NAV2 ATF1 SSX5 DNM2 TLE1 MFAP4 CD99 HNRNPD GNRH1 KRT5 SULT2B1 OBSCN ALPP BNIP2 ELK3 FUS TAP1 FSCN3 BCL2 PTPRC FLT1 LYZ
PLAG1 YWHAE MKI67 ATCAY IGF1R FGF13 NAT10 FSCN2 CAVIN2 NPW MITF ALPG SYP ALPL CRYM JPH2 TICAM2 EGFR ERBB2 YARS1 ANKRD2 FOXN3 SALL2 CLTB CEMIP
C1QBP NUP88 MAGED2 CTDSP2 SAV1 CCDC6 FGF14 TRIM63 TPM1 PDPN CREB3L1 ECEL1 PAAF1 IGF1 SSX1 PIK3R3 SLC2A1 ABCC1 RCC1 FN1 ZNF135 PAX8 ACTN1 CLDN2 MYH11
FSCN1 FGF2 TSC2 MIR222 NLGN4X ARID1A CASQ2 OGN DAP ARHGEF1 PHF1 AR MSH2 STK3 TK1 ART1 HMGA1 NLGN1 RAB23 CD44 TSPAN10 GAN MIRLET7E EFNB3 ZHX2
ZNF629 ZNF501 ZNF763 ZNF569 BIN3 TSPAN7 CCKBR PIK3CA MIR221 AMT ZNF44 SRF TAT PLD1 MIRLET7D IVL MYF6 BAX MELTF CDK8 CCNC BCL6B TAB1 INHA VAV2
STK26 NGF ADGRE5 LATS1 AURKA CA2 EPHA5 TNFRSF10B VEGFA AMHR2 NUP153 KRT8 SPINT1 MYLK CCK NCAM1 FGF4 AURKB DCK PRKCD TERT CTSB ERCC5 NGFR TMBIM4
BSN LYVE1 AXL PTCH2 PRKG1 FGF19 SMARCB1 FNDC3A MIR133B BMP2 NMB HDAC8 CDA ESR2 PTHLH
